GO term: ubiquitin ligase complex
Species: Gallus gallus
Database: Gene Ontology annotations
Description: A protein complex that includes a ubiquitin-protein ligase and enables ubiquitin protein ligase activity. The complex also contains other proteins that may confer substrate specificity on the complex.
Identifier: GO:0000151
Parent terms: is a intracellular protein-containing complex; is a transferase complex
Child terms with annotated genes: nuclear ubiquitin ligase complex (33); cytoplasmic ubiquitin ligase complex (7); cullin-RING ubiquitin ligase complex (163); HULC complex (2); GID complex (6); LUBAC complex (3); Rad6-Rad18 complex (1); BRE1 E3 ubiquitin ligase complex (1); Parkin-FBXW7-Cul1 ubiquitin ligase complex (2)
Aspect: cellular component
Evidence codes: IBA biological aspect of ancestor; IEA electronic annotation; ISS sequence or structural similarity

Genes annotated directly (4):
- A0A8V0X6G2: part of, IEA; IBA
- A0A8V0X9J9: part of, IEA; IBA
- BMI1 (BMI1 proto-oncogene, polycomb ring finger): part of, ISS
- CAND1 (cullin associated and neddylation dissociated 1): part of, ISS; IEA

Genes annotated directly: part of, IEA (40):
- GID4 (GID complex subunit 4 homolog)
- UBE4A (ubiquitination factor E4A)
- RBBP6 (RB binding protein 6, ubiquitin ligase)
- MKLN1 (muskelin 1)
- NEDD4 (NEDD4 E3 ubiquitin protein ligase)
- RNF11 (ring finger protein 11)
- RMND5A (required for meiotic nuclear division 5 homolog A)
- MIB2 (mindbomb E3 ubiquitin protein ligase 2)
- UBR4 (ubiquitin protein ligase E3 component n-recognin 4)
- PARK2 (parkin RBR E3 ubiquitin protein ligase)
- TRAF2 (TNF receptor associated factor 2)
- FBXO7 (F-box protein 7)
- TOPORS (TOP1 binding arginine/serine rich protein)
- TCEB1 (transcription elongation factor B subunit 1)
- UBE4B (ubiquitination factor E4B)
- RNF168 (ring finger protein 168)
- RCHY1 (ring finger and CHY zinc finger domain containing 1)
- BRAP (BRCA1 associated protein)
- ELOB (elongin B)
- BRCC3 (BRCA1/BRCA2-containing complex subunit 3)
- MAEA (macrophage erythroblast attacher, E3 ubiquitin ligase)
- KLHDC2 (kelch domain containing 2)
- RNF2 (ring finger protein 2)
- UBE2J2 (ubiquitin conjugating enzyme E2 J2)
- TRAF7 (TNF receptor associated factor 7)
- PPIL2 (peptidylprolyl isomerase like 2)
- ASB2 (ankyrin repeat and SOCS box containing 2)
- RNF123 (ring finger protein 123)
- A0A8V0Y811
- KLHDC1 (kelch domain containing 1)
- UBE2E1 (ubiquitin conjugating enzyme E2 E1)
- GPR37 (G protein-coupled receptor 37)
- PRPF19 (pre-mRNA processing factor 19)
- RNF20 (ring finger protein 20)
- WDSUB1 (WD repeat, sterile alpha motif and U-box domain containing 1)
- UBOX5 (U-box domain containing 5)
- STUB1 (STIP1 homology and U-box containing protein 1)
- SMURF2 (SMAD specific E3 ubiquitin protein ligase 2)
- RANBP10 (RAN binding protein 10)
- TRAF6 (TNF receptor associated factor 6)

Genes annotated directly: part of, IBA (12):
- ABTB1 (ankyrin repeat and BTB domain containing 1)
- AMFR (autocrine motility factor receptor)
- ANKIB1 (ankyrin repeat and IBR domain containing 1)
- ARIH1 (ariadne RBR E3 ubiquitin protein ligase 1)
- FEM1A (fem-1 homolog A)
- FEM1B (fem-1 homolog B)
- FEM1C (fem-1 homolog C)
- RNF14 (ring finger protein 14)
- RNF144A (ring finger protein 144A)
- RNF19A (ring finger protein 19A, RBR E3 ubiquitin protein ligase)
- RNF19AL (E3 ubiquitin-protein ligase RNF19A-like)
- UBR3 (ubiquitin protein ligase E3 component n-recognin 3 (putative))

Genes annotated directly: part of, IBA; IEA (7):
ASB1, ASB12, GID8, RNF8, UBAC1, UBE3D, UBR1

Further genes annotated to more specific terms (182):
KDM2B, KLHL18, LOC100859602, PCGF3, PEF1, ENC1, ANAPC5, CDC27, CDKN1B, BCOR, DCAF5, COMMD1, TNFAIP1, DCAF6, APPBP2, KLHL3, KLHL2, SOCS7, DCAF4L2, FBXO22, FBXL8, FZR1, KLHL29, FBXW11, GAN,
KCTD17, SKP2, KLHL7, KLHDC3, KLHL40, ERLEC1, DCAF10, SPOP, DDB1, FBXO15, SHARPIN, BRE, ANAPC4, KLHL24, KLHL11, KLHL5, DET1, ASB7, KBTBD3, A0A8V0ZH27, SOCS2, FBXL20, KLHL1, PDCD6, KLHL42,
KLHDC10, ANAPC1, KLHL30, ZSWIM6, A0A8V0XMN9, ZER1, KLHL17, ANAPC2, SPSB4, CCNF, KLHL26, RAD18, BRCA2, FBXL15, FBXO3, CUL4B, ANKRD9, CKS1B, FBXW7, LRRC58, KLHL10, ANAPC10, FBXO42, CUL5, CDC26,
GLMN, ANAPC7, FBXO9, FBXL22, LOC428319, UBE2B, PCGF2, CBX8, CDC23, FBXL7, MAD2L2, DCAF15, FBXO39, FAM8A1, KBTBD8, DDB2, AMBRA1, PHC2, RAD51, KLHL15, KBTBD2, ANAPC16, CDC20B, KLHL36, PCGF6,
KLHL21, DCAF7, LOC107050103, OTU, FBXO2, PEX11G, LOC421255, USP47, FBXO18, CUL1, KCTD10, CBX7, KLHL20, KLHL23, KCTD2, CUL2, DCAF13, DCAF8, TRPC4AP, ZSWIM8, DTL, CUL3, CRBN, KBTBD13, RFWD2,
LRR1, KLHL22, CKS2, DCAF1, BRCA1, CUL4A, FBXL21, BARD1, FBXW8, RNF7, ASB9, FBXO45, LRRC41, WDTC1, FBXO11, DEPDC5, KLHL6, CBX2, CDC16, SAMD7, CACYBP, DDA1, FBXO31, WDR77, PCGF5,
ASB4, UBE2J1, KLHL38, SPOPL, POLL, SPSB1, FBXW5, KBTBD12, FBXL5, ASB11, WDR26, IVNS1ABP, SEL1L, LZTR1, CUL9, PHC3, KLHL25, PCMTD1, FBXL18, TMEM183A, FBXO46, FBXL16, VHL, BBS5, PHC1,
KLHL9, RBX1, HERPUD1, SKP1, FBXO48, DCAF12L2, DCAF17
